GO term: negative regulation of DNA-templated transcription
Species: Pseudomonas aeruginosa PAO1
Database: Gene Ontology annotations
Description: Any process that stops, prevents, or reduces the frequency, rate or extent of cellular DNA-templated transcription.
Identifier: GO:0045892
Synonyms: down regulation of transcription, DNA-dependent; down-regulation of transcription, DNA-dependent; downregulation of transcription, DNA-dependent; negative regulation of cellular transcription, DNA-dependent; negative regulation of transcription, DNA-dependent; negative regulation of transcription, DNA-templated
Parent terms: is a regulation of DNA-templated transcription; is a negative regulation of RNA biosynthetic process
Regulates: negatively regulates DNA-templated transcription
Child terms with annotated genes: negative regulation of termination of DNA-templated transcription (3); negative regulation of DNA-templated transcription initiation (2)
Aspect: biological process
Evidence codes: EXP inferred from experiment; IBA biological aspect of ancestor; IDA direct assay; IEA electronic annotation; IEP expression pattern; IMP mutant phenotype

Genes annotated directly (32):
- PA0942 (transcriptional regulator): involved in, IEP PMID:19717597
- PA4354 (hypothetical protein): involved in, EXP PMID:22820840
- cifR (CifR protein): involved in, IMP PMID:18458065; EXP PMID:22843844; IEP PMID:22843844; IBA
- iscR (HTH-type transcriptional regulator): involved in, IEP PMID:22609922; EXP PMID:24466226
- nalD (transcriptional regulator): involved in, IMP PMID:17028276; IEA
- np20 (transcriptional regulator): involved in, IDA PMID:24086521; IBA
- psrA (transcriptional regulator PsrA): involved in, IDA PMID:15899403; EXP PMID:18524913
- PA3678 (transcriptional regulator): involved in, IMP PMID:12193619
- nfxB (transcriptional regulator NfxB): involved in, IMP PMID:8878035
- lexA (LexA repressor): involved in, EXP PMID:15458417; IEA; IBA
- fur (ferric uptake regulation protein): involved in, EXP PMID:10658665; IEP PMID:15210934; EXP PMID:21546589; EXP PMID:8633080; 2 more
- ptrA (repressor PtrA): involved in, IDA PMID:15469505
- rocR (DNA-binding response regulator RocR): involved in, IMP PMID:15659157
- copR (two-component response regulator CopR): involved in, IDA PMID:17449606
- glmR (GlmR transcriptional regulator): involved in, IMP PMID:14982774
- ohrR (transcriptional regulator): involved in, EXP PMID:20139188; IEP PMID:20139188; IMP PMID:20139188
- PA1298 (hypothetical protein): involved in, IBA; IEA
- exsD (hypothetical protein): involved in, IMP PMID:12421316
- rsaL (regulatory protein RsaL): involved in, IEP PMID:17172347
- atuR (atu genes repressor): involved in, IMP PMID:20487029
- algR (alginate biosynthesis regulatory protein AlgR): involved in, EXP PMID:15317771; IEP PMID:15317771
- PA2020 (transcriptional regulator): involved in, IMP PMID:15336398; IDA PMID:19589837; IEP PMID:19589837
- mexR (multidrug resistance operon repressor MexR): involved in, IMP PMID:10671465; EXP PMID:11208776
- PA4878 (transcriptional regulator): involved in, IDA PMID:23935054
- narL (transcriptional regulator NarL): involved in, IDA PMID:18832311; IEP PMID:18832311
- dksA (suppressor protein DksA): involved in, IMP PMID:15853892
- nalC (transcriptional regulator): involved in, IMP PMID:22393435
- ptxS (transcriptional regulator PtxS): involved in, IDA PMID:22844393
- PA0906 (transcriptional regulator): involved in, IDA PMID:26100878
- nrdR (transcriptional regulator NrdR): involved in, IEA; IBA
- amrZ (alginate and motility regulator Z): involved in, EXP PMID:23354748; IEP PMID:23354748
- desT (transcriptional regulator): involved in, EXP PMID:17877713

Genes annotated directly: involved in, IEA (24):
argR, betI, fleQ, flgM, foxR, fpvR, hutC, mucA, PA0150, PA0167, PA0436, PA0471, PA1364, PA1504, PA1864, PA2591, PA3409, PA3900, PA4135, PA4895, pchR, rhlR, vfr, vreR

Genes annotated directly: involved in, IBA (18):
- liuR (liu genes regulator)
- PA0236 (transcriptional regulator)
- PA0839 (transcriptional regulator)
- PA1015 (transcriptional regulator)
- PA1142 (transcriptional regulator)
- PA1630 (transcriptional regulator)
- PA2010 (transcriptional regulator)
- PA2196 (transcriptional regulator)
- PA2299 (transcriptional regulator)
- PA2484 (hypothetical protein)
- PA2802 (transcriptional regulator)
- PA3174 (transcriptional regulator)
- PA3249 (transcriptional regulator)
- PA3508 (transcriptional regulator)
- PA3757 (transcriptional regulator)
- PA4157 (transcriptional regulator)
- PA4341 (transcriptional regulator)
- pcaR (transcriptional regulator PcaR)

Further genes annotated to more specific terms (5):
- amiR (aliphatic amidase regulator)
- nusA (transcription elongation factor NusA)
- nusG (transcription antitermination protein NusG)
- PA2895 (hypothetical protein)
- PA4421 (cell division protein MraZ)
